# regulation of transcription by RNA polymerase II

Organism: Rattus norvegicus
Source: Gene Ontology annotations
Aspect: biological process
Further genes annotated only to more specific terms: 1169
Evidence codes: IBA biological aspect of ancestor; IDA direct assay; IEA electronic annotation; IEP expression pattern; IMP mutant phenotype; ISO sequence orthology; ISS sequence or structural similarity; NAS non-traceable author statement; TAS traceable author statement

Any process that modulates the frequency, rate or extent of transcription mediated by RNA polymerase II.

Genes annotated directly (49):
- Jdp2 (Jun dimerization protein 2): acts upstream of or within negative effect, ISO | involved in, IEA; IBA
- Trak2 (trafficking kinesin protein 2): involved in, IDA PMID:12435728
- Stat3 (signal transducer and activator of transcription 3): involved in, ISS; IBA
- Barhl2 (BarH-like homeobox 2): involved in, IDA PMID:9698441; IBA
- Cebpb (CCAAT/enhancer binding protein beta): involved in, ISS; IBA; IEA; ISO
- Irx5 (iroquois homeobox 5): involved in, IDA PMID:18815185; IBA
- Foxo1 (forkhead box O1): involved in, IDA PMID:10960473; IBA; IEA; ISO
- Atf2 (activating transcription factor 2): acts upstream of or within positive effect, ISO | involved in, IBA; ISO
- Wt1 (WT1 transcription factor): acts upstream of or within, ISO | involved in, ISS; IBA
- Ascl1 (achaete-scute family bHLH transcription factor 1): acts upstream of or within, ISO | involved in, IEA; ISS; ISO
- Foxk1 (forkhead box K1): acts upstream of or within, ISO | involved in, IBA; ISO
- Sod2 (superoxide dismutase 2): acts upstream of or within, ISO | involved in, ISS; IEA; ISO
- Eloa (elongin A): involved in, IDA PMID:8244996
- Pam (peptidylglycine alpha-amidating monooxygenase): involved in, IMP PMID:20573687
- Cdx2 (caudal type homeo box 2): acts upstream of or within, ISO | involved in, IBA; IEA
- Safb (scaffold attachment factor B): involved in, IDA PMID:9671816
- Deaf1 (DEAF1 transcription factor): acts upstream of or within, ISO | involved in, IBA; IEA
- Hnf1a (HNF1 homeobox A): acts upstream of or within, ISO | involved in, IEA; IBA; ISO
- Mitf (melanocyte inducing transcription factor): acts upstream of or within, ISO | involved in, ISS; IBA; ISO
- Cebpg (CCAAT/enhancer binding protein gamma): acts upstream of or within, ISO | involved in, IEP PMID:1377818; IBA
- Pou2f3 (POU class 2 homeobox 3): involved in, IDA PMID:7682011; IBA
- Gmeb2 (glucocorticoid modulatory element binding protein 2): involved in, IDA PMID:14705952
- Hmgb2 (high mobility group box 2): acts upstream of or within, ISO | involved in, ISS; ISO
- Rfx2 (regulatory factor X2): involved in, IDA PMID:18247329; IBA; ISO
- Hnrnpk (heterogeneous nuclear ribonucleoprotein K): involved in, IMP PMID:21190960; IBA
- Hmgb2l1 (high mobility group box 2-like 1): acts upstream of or within, ISO | involved in, ISS; ISO
- Mbd2 (methyl-CpG binding domain protein 2): involved in, IMP PMID:25135974
- Inhba (inhibin subunit beta A): involved in, ISS; IEA; ISO
- Gnas (GNAS complex locus): involved in, IMP PMID:20940042
- Ptafr (platelet-activating factor receptor): involved in, IMP PMID:10482285
- Nr1h4 (nuclear receptor subfamily 1, group H, member 4): acts upstream of or within, ISO | involved in, IDA PMID:10334992; ISO
- Pou3f2 (POU class 3 homeobox 2): acts upstream of or within, ISO | involved in, IEA; IBA; ISO
- Taf7 (TATA-box binding protein associated factor 7): acts upstream of or within, ISO | involved in, IEA; ISO
- Mlxipl (MLX interacting protein-like): involved in, IDA PMID:11724780; IBA
- Repin1 (replication initiator 1): involved in, ISS; IBA; ISO
- Sp4 (Sp4 transcription factor): acts upstream of or within positive effect, ISO | involved in, ISO
- Hivep1 (HIVEP zinc finger 1): involved in, NAS PMID:1901405; IBA
- Vdr (vitamin D receptor): involved in, TAS PMID:9579411
- Usp16 (ubiquitin specific peptidase 16): involved in, ISS; IEA; ISO
- Pparg (peroxisome proliferator-activated receptor gamma): acts upstream of or within, ISO | involved in, IEP PMID:10438514; IMP PMID:16202214; ISS; IEA; 1 more
- Smarcal1 (SNF2 related chromatin remodeling annealing helicase 1): involved in, ISS; IEA; ISO
- Mrtfa (myocardin related transcription factor A): involved in, IMP PMID:17005865
- Rbpj (recombination signal binding protein for immunoglobulin kappa J region): acts upstream of or within, ISO | involved in, IEA; ISO
- Atf4 (activating transcription factor 4): acts upstream of or within, ISO | involved in, IBA; ISO
- Msx3 (msh homeobox 3): acts upstream of or within, ISO | involved in, IBA; IEA
- Hmox1 (heme oxygenase 1): involved in, IDA (part of response to hydrogen peroxide) PMID:17430897
- Sp1 (Sp1 transcription factor): involved in, IMP PMID:11457835; IBA
- Ccnh (cyclin H): involved in, IEA; ISS; ISO
- Cask (calcium/calmodulin dependent serine protein kinase): involved in, IDA PMID:19275891

Genes annotated directly: involved in, IBA (603):
2610008E11Rikl, Actl6b, Aebp2, Ahrr, Alx3, Ank3, Arid4b, Arid5a, Arid5b, Arnt, Arnt2, Arx, Ascl5, Atf6, Atf6b, Atmin, Bach1, Bach2, Barhl1, Barx1, Barx2, Baz2b, Bhlha9, Bmal1, Brd1,
Brd9, Brpf1, Bsx, Camta1, Carf, Cc2d1a, Cc2d1b, Cdc5l, Cebpa, Cebpe, Cic, Clock, Cphx1, Creb3l1, Creb3l2, Creb3l3, Creb3l4, Crem, Crx, Csrnp2, Ctbp1, Ctbp2, Ctcf, Ctcfl1, Cux1,
Dach1, Dbx2, Dlx3, Dlx4, Dlx5, Dlx6, Dmbx1, Dmrt1, Dmrt2, Dmrt3, Dmrta1, Dmrta2, Dmrtb1, Dmtf1, Dmtf1l2, Drgx, Dux4, E4f1, Ebf1, Ebf2, Ebf3, Ebf4, Egr2, Egr3, Egr4,
Emx1, Emx2, En1, En2, ENSRNOG00000065526, ENSRNOG00000069512, ENSRNOG00000070301, Esr1, Esr2, Esrra, Esrrb, Esrrg, Esx1, Evx2, Ferd3l, Fezf1, Figla, Foxb2, Foxc2, Foxd2, Foxd3, Foxe3, Foxf1, Foxg1, Foxi1,
Foxi2, Foxi3, Foxj1, Foxj2, Foxn1, Foxo4, Foxp1, Foxp2, Foxp4, Foxq1, Gbx1, Gbx2, Gcm1, Gcm2, Gfi1, Gfi1b, Giot1, Gli1, Gli2, Gli3, Gps2, Gsc, Hand1, Hand2, Hbp1,
Hesx1, Hic1, Hivep2, Hivep3, Hmx1, Hmx2, Hmx3, Homez, Hopx, Hoxa10, Hoxa11, Hoxa13, Hoxa2, Hoxa3, Hoxa5, Hoxa9, Hoxb13, Hoxb2, Hoxb7, Hoxb9, Hoxc10, Hoxc11, Hoxc13, Hoxc5, Hoxc9,
Hoxd10, Hoxd11, Hoxd8, Hoxd9, Hr, Hsf3, Hsf4, Hsf5, Hsfy2, Ikzf3, Ikzf4, Ikzf5, Irf2bp1, Irf2bp2, Irf2bpl, Irf4, Irf6, Irf9, Irx1, Irx3, Irx4, Irx6, Jmjd1c, Kat6a, Kat6b,
Kdm3a, Kdm3b, Klf1, Klf10, Klf11, Klf12, Klf14, Klf2, Klf3, Klf6, Klf7, Klf9, Lhx1, Lhx4, Lhx5, Lhx6, Lhx8, Lhx9, Lin9, Lmx1a, LOC100359916, LOC102546572, LOC102547287, LOC103693502, LOC108348215,
LOC120095871, LOC120101823, LOC134478826, LOC134479624, LOC134480797, Maf, Mafa, Maff, Mafg, Mamstr, Med21, Med23, Med31, Men1, Meox1, Meox2, Mesp1, Mga, Mideas, Mixl1, Mkx, Mllt6, Mlxip, Mnt, Morf4l1,
Morf4l2, Mrgbp, Msgn1, Msl3, Msl3l2, Mtdh, Mxd1, Mxd3, Mxd4, Mxi1, Myc, Mycl, Mycn, Mycs, Myf5, Myf6, Mynn, Nacc1, Nacc2, Nanog, Ncoa7, Nfia, Nfix, Nkrf, Nkx1-1,
Nkx2-2, Nkx2-3, Nkx2-4, Nkx2-6, Nkx2-8, Nkx6-3, Noto, Npas1, Npas4, Nr2c1, Nr3c2, Nr4a1, Nr4a2, Nr4a3, Nr5a2, Nr6a1, Nrl, Onecut2, Ovol1, Ovol3, Pasd1, Pax3, Pax4, Pax7, Pax8,
Pax9, Pcgf3, Pcgf5, Pcgf6, Peg3, Pgr, Phf10, Phf14, Phf20, Phf20l1, Phf6, Phip, Pias4, Pitx1, Pitx3, Pou1f1, Pou2f1, Pou4f1, Pou4f2, Pou5f2, Pou6f1, Pou6f2, Ppp1r13l, Prdm14, Prdm2,
Prox2, Prrx1, Prrx2, Psmd10, Ptf1a, Purb, Pygo1, Pygo2, Rax, Rcor1, Rcor2, Rex2, Rex2l1, Rex2l4, Rfx1, Rfx6, Rfx7, Rfxap, RGD1559747, Rhoxf13, Rhoxf5, Rhoxf8, Rhoxf9, Rhoxf9l1, Rhoxl,
Rorb, Rreb1, Rtf1, Ruvbl1, Sall1, Sall3, Sall4, Shox2, Sim1, Sim2, Six1, Six5, Six6, Slc25a2, Smad5, Smad6, Smad7, Smad9, Smarcb1, Smarcd1, Smarcd2, Sohlh2, Sox13, Sox5, Sox6,
Sp100, Sp110, Sp3, Sp5, Sp6, Sp8, Sp9, Spen, St18, Stat6, Supt20h, Tada1, Tada2b, Tbr1, Tbx10, Tbx15, Tbx18, Tbx20, Tbx21, Tbx22, Tbx3, Tbx5, Tbx6, Tcf12, Tcf15,
Tcf21, Tcf4, Tfap4, Tfec, Thap1, Thap11, Tlx1, Tlx2, Tlx3, Tnip3, Tnni3k, Tox2, Tox3, Tox4, Trerf1, Trim24, Trim66, Tshz3, Twist1, Usp27x, Usp51, Vax1, Vax2, Ventx, Vezf1,
Vgll2, Vgll3, Vsx2, Wdr5b, Zbed6, Zbtb16, Zbtb18, Zbtb21, Zbtb22, Zbtb3, Zbtb32, Zbtb40, Zbtb42, Zbtb43, Zbtb48, Zbtb5, Zbtb7b, Zbtb8a, Zbtb8b, Zbtb9, Zeb1, Zfhx2, Zfp1007l2, Zfp101, Zfp110,
Zfp111, Zfp120l2, Zfp13, Zfp133, Zfp160, Zfp169, Zfp174, Zfp18, Zfp182, Zfp189, Zfp2, Zfp212, Zfp213, Zfp239, Zfp24, Zfp251, Zfp26, Zfp260, Zfp263, Zfp266, Zfp27, Zfp275, Zfp276, Zfp286a, Zfp287,
Zfp292, Zfp296, Zfp316, Zfp317, Zfp319, Zfp322a, Zfp324, Zfp341, Zfp347, Zfp35, Zfp352, Zfp353, Zfp354a, Zfp354c, Zfp362, Zfp37, Zfp382, Zfp384, Zfp39, Zfp394, Zfp398, Zfp41, Zfp418l1, Zfp42, Zfp422,
Zfp423, Zfp426, Zfp431l10, Zfp444, Zfp445, Zfp449, Zfp455, Zfp46, Zfp467, Zfp472, Zfp494, Zfp494l1, Zfp496, Zfp502, Zfp518a, Zfp518b, Zfp523, Zfp524, Zfp53, Zfp534l1, Zfp534l2, Zfp566, Zfp574, Zfp575, Zfp580,
Zfp583, Zfp59, Zfp599, Zfp608, Zfp612, Zfp617, Zfp623, Zfp628, Zfp639, Zfp641, Zfp647, Zfp648, Zfp654, Zfp655, Zfp663, Zfp667, Zfp668, Zfp672, Zfp683, Zfp696, Zfp697, Zfp7, Zfp709l2, Zfp710, Zfp711,
Zfp712, Zfp715-ps1, Zfp717, Zfp729, Zfp74, Zfp758, Zfp763, Zfp764, Zfp764l1, Zfp77, Zfp770, Zfp771, Zfp772, Zfp775, Zfp777, Zfp78, Zfp787, Zfp788, Zfp790, Zfp790l2, Zfp791, Zfp799, Zfp81, Zfp819, Zfp82,
Zfp853, Zfp866, Zfp867, Zfp868, Zfp869, Zfp870, Zfp879, Zfp9, Zfp90, Zfp933, Zfp945, Zfp945l1, Zfp948, Zfp950l12, Zfp950l16, Zfp950l5, Zfp950l8, Zfp952, Zfp954, Zfp955a, Zfp955b, Zfp956, Zfp964, Zfpl, Zhx1,
Zhx3, Zic5, Zik1, Zim1, Zkscan1, Zkscan2, Zkscan3, Zkscan4, Zkscan5, Zkscan7, Zkscan8, Zmiz1, Zmiz2, Znf431l14, Znf454, Znf48, Znf624l, Znf660, Znf740, Znf768, Zscan10, Zscan12, Zscan2, Zscan20, Zscan22,
Zscan25, Zscan30, Zscan5b

Genes annotated directly: acts upstream of or within, ISO | involved in, IEA; IBA (8):
E2f4, E2f6, Ets1, Fosl2, Hoxa1, Med17, Med7, Spi1

Genes annotated directly: acts upstream of or within, ISO | involved in, IBA (55):
Alx4, Ankrd1, Ankrd2, Atf5, Bmal2, Brd7, Cebpd, Dbx1, Egr1, Eomes, Epas1, Evx1, Foxa1, Fubp1, Hhex, Hif1a, Ikzf1, Isx, Klf16, Klf5, Lbx1, Lef1, Lmx1b, Mafb, Med27,
Myod1, Nkx2-1, Nkx2-5, Nkx6-1, Nkx6-2, Nr5a1, Onecut1, Onecut3, Otx1, Pax6, Pdx1, Phox2a, Pias2, Pitx2, Pou4f3, Rai1, Rlf, Smad1, Smad4, Sp7, Stat5a, Stat5b, Tbxt, Tcf3, Tead4,
Twist2, Usf2, Zfp367, Zfp395, Zhx2

Genes annotated directly: acts upstream of or within, ISO (90):
Ifnar2, Tfap2c, Ecm1, Nedd8, Ar, Hmgn5b, Prdm1, Snai3, Pknox1, Ezh2, Hmgn2, Zfp36, Klf13, Snf8, Ecsit, Smarcc2, Sox9, Bbs7, Phox2b, Rhoa, Thrb, Hmgn1, Kat5, Abt1, Tbx1,
H1f4, Cul3, Pknox2, Tfap2a, Nr1h2, Dlx2, Notch2, Gsc2, Abcc9, Rxra, Ascl3, Brwd1, Hmgn5, Cks2, Zfp704, Sox7, Ncor1, Lcor, Rbm39, Ucp1, Tbl1x, Ifrd1, Mecp2, Maged1, Hmgn3,
Camta2, Jmy, Syk, Glis2, Lime1, Bcl6, Glis1, Tle5, Epo, Fhl2, Hes1, Pfn1, Wdr77, Snai1, Sox2, Tle1, Rfx4, Ep300, Klf4, Brip1, Myocd, Wnt10b, H1f2, Glo1, Hes6,
Mnda, Tcf7, Ttc21b, Ehmt2, Cdc73, H4f3, Nr2f2, Lmo4, Lcorl, Cited2, Ctnnb1, Otx2, Bnc1, Brd4, Pdlim1

Genes annotated directly: involved in, ISO (50):
Max, Dgkq, Foxr1, Yy1, Taf10, Phb2, Rela, Zfp579, Srebf2, Kdm1a, Chd5, Hcfc2, Sub1, Ogt, Xbp1, Dr1, Taf9, Atoh7, Uri1, Vegfa, Ppard, Trrap, Ctdsp1, Hdac1, Sgf29,
Arrb1, Jun, Kat14, Tfap2b, Pou5f1, Nfkb1, Runx2, Foxe1, Taf5l1, Usf1, Thra, Fus, Elp3, Nfatc1, Cbfb, Fstl3, Myrf, Cdk2ap1, Rora, Eny2, Meiosin, Elp4, App, Foxs1, Hras

Genes annotated directly: involved in, IEA; ISO (45):
Elf2, Zzz3, Cdk19, Nipbl, Atxn7, Stox1, Taf4, Dhx9, Ccnd1, Stra8, Brd2, Zfp143, Taf6, Ccnc, Ubp1, Adnp, Tal1, Supt3h, Taf5, Ddx17, Ambra1, Atp2b4, Ercc2, Smad3, Tfcp2,
Taf2, Rad21, Sos1, Id2, Ddx5, Taf12, Kat2a, Mnat1, Psmc5, Crebzf, Mbip, Irf2, Med26, Scap, Zbtb46, Epop, Sfrp5, Grhl2, Sox17, Znf750

Genes annotated directly: involved in, IEA (105):
Erg Obox1 Bcl11b Vsx1 Rbl1 Tfdp2 Ccnt2 Msx2 Nck2 Zfat Gata2 Ctdspl Supt5h Znf431l5 Zbtb11 Med1 Med18 Zfpm2 Gata6 Zfhx4 Uncx Mapk1 Zfp280b Tsc22d4 Cdk11bl1
Zfp664 Rpap2 Ccnq Satb1 Erf Med22 Ssu72 Cdx1 Zfp219 Med19 Med6 Rbl2 Nkx1-2 Zfp507 Hmbox1 Tal2 Ccnt1 Rbpjl Ccnl1 Ctdp1 Dyrk1a Ccnl2 Zfp418 Fam170a Zfhx3
Npas2 Tsc22d2 Hoxd12 Etv4 Ccnk Zfp433l Wiz L3mbtl1 Ppp2ca Zfp644 Tsc22d1 Hlf Med11 Ctdsp2 Arid3a Gata5 Gata1 Cdk1 Hoxa4 Bcl11a Batf2 Cdk11b Tcf7l1 Med13l Zfp431l5
Elk4 ENSRNOG00000066183 Elf5 Tsc22d3 Ctdspl2 Hoxc6 Ctr9 Gsx2 Tef Med12l Zfpm1 LOC120098145 Med9 Taf4b Med13 Meis3 Med12 Hlx Nck1 Zfp217 Hoxc12 Obox6l Cggbp1 Zfp146 Med10
Stox2 Zbtb49 Dbp Rb1 Etv1

Genes annotated directly: involved in, IEA; IBA (52):
Arid3b, Arid3c, Batf, Batf3, E2f1, E2f2, E2f3, E2f5, E2f7, E2f8, Ehf, Elf1, Elf3, Elf4, Elk1, Elk3, Epc1, Epc2, Epc2l1, Erfl, Ets2, Etv2, Etv3, Etv3l, Etv5,
Etv6, Fev, Fli1, Fosb, Fosl1, Grhl1, Grhl3, Hnf1b, Hoxb1, Hoxd1, LOC103694537, Lyl1, Med14, Med20, Med4, Med8, Nfe2, Nfe2l2, Nfe2l3, Nhlh1, Nhlh2, Pou3f1, Pou3f3, Pou3f4, Spdef,
Spib, Spic

Genes annotated directly: involved in, IBA; ISO (22):
Stat4, Runx1, Klf17, Rorc, Foxo6, Sox30, Wdr5, Yy2, Nfyb, Foxa3, Hsf1, Zbtb7a, Foxa2, Hif3a, Stat1, Zfp689, Ahr, Nfya, Smarcd3, Vrtn, Lhx2, Usp22

Genes annotated directly: involved in, IEA; IBA; ISO (6):
- Atf3 (activating transcription factor 3)
- Bptf (bromodomain PHD finger transcription factor)
- Fos (Fos proto-oncogene, AP-1 transcription factor subunit)
- Nobox (NOBOX oogenesis homeobox)
- Tada2a (transcriptional adaptor 2A)
- Tfcp2l1 (transcription factor CP2-like 1)

Genes annotated directly: involved in, ISS; ISO (5):
- Pkn1 (protein kinase N1)
- Prkcb (protein kinase C, beta)
- Sirt7 (sirtuin 7)
- Brca1 (BRCA1, DNA repair associated)
- Mapk14 (mitogen activated protein kinase 14)

Genes annotated directly: involved in, IBA; IEA (16):
- Cdx4 (caudal type homeo box 4)
- Hoxb3 (homeo box B3)
- Irf3 (interferon regulatory factor 3)
- Kat7 (lysine acetyltransferase 7)
- Nr3c1 (nuclear receptor subfamily 3, group C, member 1)
- Obox2 (oocyte specific homeobox 2)
- Obox2l2 (oocyte specific homeobox 2 like 2)
- Sall2 (spalt-like transcription factor 2)
- Satb2 (SATB homeobox 2)
- Tfdp1 (transcription factor Dp-1)
- Zbtb47 (zinc finger and BTB domain containing 47)
- Zfp148 (zinc finger protein 148)
- Zfp652 (zinc finger protein 652)
- Zfp653 (zinc finger protein 653)
- Zfp692 (zinc finger protein 692)
- Zfp91 (zinc finger protein 91)

Genes annotated directly: involved in, IBA; IEA; ISO (14):
Atf1 Runx3 Zfp609 Irf1 Tada3 Creb1 Srebf1 Myt1l Yeats2 Tcf7l2 Foxo3 Atxn7l3 Tbx2 Nfyc

Genes annotated directly: acts upstream of or within, ISO | involved in, ISO (7):
- Ddit3 (DNA-damage inducible transcript 3)
- Dlx1 (distal-less homeobox 1)
- Foxp3 (forkhead box P3)
- Hmgb2l2 (high mobility group box 2 like 2)
- Hnf4a (hepatocyte nuclear factor 4, alpha)
- Notch1 (notch receptor 1)
- Tp53 (tumor protein p53)

Genes annotated directly: acts upstream of or within, ISO | involved in, IEA (7):
Gabpa Nfe2l1 Gata3 Foxh1 Gata4 Nrip1 Ascl2

Shown not to apply (3):
- Stat4 : involved in, ISO
- Sra1 (steroid receptor RNA activator 1)
- Stat1 : involved in, ISO

Identifier: GO:0006357
Synonyms: regulation of transcription from Pol II promoter; regulation of transcription from RNA polymerase II promoter
Parent terms: is a regulation of DNA-templated transcription
Regulates: regulates transcription by RNA polymerase II
Child terms with annotated genes: negative regulation of transcription by RNA polymerase II (1001); carbon catabolite regulation of transcription from RNA polymerase II promoter (6); positive regulation of transcription by RNA polymerase II (1305); regulation of transcription initiation by RNA polymerase II (59); regulation of snRNA transcription by RNA polymerase II (4)
